Disease: Bethlem myopathy 2
Species: Danio rerio
Database: Alliance of Genome Resources disease annotations
Description: A Bethlem myopathy characterized by congenital hypotonia, myopathy and delayed motor development with eventual ambulation that has material basis in heterozygous mutation in the COL12A1 gene on chromosome 6q.
Identifier: DOID:0061201
Synonyms: BTHLM2; EDS, myopathic type; EDSMYP; EHLERS-DANLOS SYNDROME, MYOPATHIC TYPE
Parent terms: is a Bethlem myopathy; is a autosomal dominant disease
Evidence codes: IEA electronic annotation

Associated genes (2):
- col12a1a (collagen, type XII, alpha 1a): implicated via orthology, IEA based on COL12A1 (Hsa)
- col12a1b (collagen, type XII, alpha 1b): implicated via orthology, IEA based on COL12A1 (Hsa)
